# Hiv Coinfection

Organism: Homo sapiens
Source: Harmonizome dataset DisGeNET Gene-Disease Associations
Set type: disease
Association: gene-disease associations curated from genetic association studies
Measurement: genetic association by data aggregation from genome-wide association and other genetic association studies

Genes (128):
- ACTG1 (actin gamma 1)
- ADRB2 (adrenoceptor beta 2)
- ALB (albumin)
- ALYREF (Aly/REF export factor)
- APOA1 (apolipoprotein A1)
- ARAP3 (ArfGAP with RhoGAP domain, ankyrin repeat and PH domain 3)
- ARHGAP4 (Rho GTPase activating protein 4)
- ARHGDIA (Rho GDP dissociation inhibitor alpha)
- ARHGDIB (Rho GDP dissociation inhibitor beta)
- ATF7IP (activating transcription factor 7 interacting protein)
- BAG3 (BAG cochaperone 3)
- BAX (BCL2 associated X, apoptosis regulator)
- BIRC2 (baculoviral IAP repeat containing 2)
- BIRC3 (baculoviral IAP repeat containing 3)
- CCL11 (C-C motif chemokine ligand 11)
- CCL2 (C-C motif chemokine ligand 2)
- CCL22 (C-C motif chemokine ligand 22)
- CCL3 (C-C motif chemokine ligand 3)
- CCL3L1 (C-C motif chemokine ligand 3 like 1)
- CCR3 (C-C motif chemokine receptor 3)
- CCT3 (chaperonin containing TCP1 subunit 3)
- CCT5 (chaperonin containing TCP1 subunit 5)
- CCT7 (chaperonin containing TCP1 subunit 7)
- CD14 (CD14 molecule)
- CD163 (CD163 molecule)
- CD209 (CD209 molecule)
- CD28 (CD28 molecule)
- CDC42 (cell division cycle 42)
- CDKN1A (cyclin dependent kinase inhibitor 1A)
- CLIC1 (CLIC family member 1)
- COPS6 (COP9 signalosome subunit 6)
- CX3CR1 (C-X3-C motif chemokine receptor 1)
- CXCL10 (C-X-C motif chemokine ligand 10)
- CXCL12 (C-X-C motif chemokine ligand 12)
- CXCR1 (C-X-C motif chemokine receptor 1)
- DNAJC7 (DnaJ heat shock protein family (Hsp40) member C7)
- EIF3B (eukaryotic translation initiation factor 3 subunit B)
- EIF4A1 (eukaryotic translation initiation factor 4A1)
- EIF4EBP1 (eukaryotic translation initiation factor 4E binding protein 1)
- EIF6 (eukaryotic translation initiation factor 6)
- EMG1 (EMG1 N1-specific pseudouridine methyltransferase)
- FCER2 (Fc epsilon receptor II)
- FCGR1A (Fc gamma receptor Ia)
- FCGR3A (Fc gamma receptor IIIa)
- FCGR3B (Fc gamma receptor IIIb)
- GADD45A (growth arrest and DNA damage inducible alpha)
- GPT (glutamic--pyruvic transaminase)
- GRPEL1 (GrpE like 1, mitochondrial)
- GTF3A (general transcription factor IIIA)
- HDGF (heparin binding growth factor)
- HLA-B (major histocompatibility complex, class I, B)
- HLA-C (major histocompatibility complex, class I, C)
- HP (haptoglobin)
- HSP90AA1 (heat shock protein 90 alpha family class A member 1)
- HSP90AB1 (heat shock protein 90 alpha family class B member 1)
- HSPA9 (heat shock protein family A (Hsp70) member 9)
- HSPB1 (heat shock protein family B (small) member 1)
- HSPD1 (heat shock protein family D (Hsp60) member 1)
- HSPH1 (heat shock protein family H (Hsp110) member 1)
- IFNA1 (interferon alpha 1)
- IFNA13 (interferon alpha 13)
- IFNG (interferon gamma)
- IFNL3 (interferon lambda 3)
- IFNL4 (interferon lambda 4 (gene/pseudogene))
- IL10 (interleukin 10)
- IL17A (interleukin 17A)
- IL1B (interleukin 1 beta)
- IL2 (interleukin 2)
- IL2RA (interleukin 2 receptor subunit alpha)
- IL4 (interleukin 4)
- IL4R (interleukin 4 receptor)
- IL6 (interleukin 6)
- IL7R (interleukin 7 receptor)
- ILF2 (interleukin enhancer binding factor 2)
- IPO7 (importin 7)
- KIR3DL1 (killer cell immunoglobulin like receptor, three Ig domains and long cytoplasmic tail 1)
- KPNB1 (karyopherin subunit beta 1)
- LDLR (low density lipoprotein receptor)
- LYN (LYN proto-oncogene, Src family tyrosine kinase)
- MAZ (MYC associated zinc finger protein)
- MBL2 (mannose binding lectin 2)
- MDM2 (MDM2 proto-oncogene)
- NAT2 (N-acetyltransferase 2)
- NCAPG2 (non-SMC condensin II complex subunit G2)
- NUP88 (nucleoporin 88)
- NUTF2 (nuclear transport factor 2)
- ODC1 (ornithine decarboxylase 1)
- OGG1 (8-oxoguanine DNA glycosylase)
- PAEP (progestagen associated endometrial protein)
- PCSK9 (proprotein convertase subtilisin/kexin type 9)
- PPIB (peptidylprolyl isomerase B)
- PRPF8 (pre-mRNA processing factor 8)
- PSMA4 (proteasome 20S subunit alpha 4)
- PSMA5 (proteasome 20S subunit alpha 5)
- PSMA6 (proteasome 20S subunit alpha 6)
- PSMB10 (proteasome 20S subunit beta 10)
- PSMB4 (proteasome 20S subunit beta 4)
- PSMC3 (proteasome 26S subunit, ATPase 3)
- PSMC5 (proteasome 26S subunit, ATPase 5)
- PSMD13 (proteasome 26S subunit, non-ATPase 13)
- PSMD3 (proteasome 26S subunit, non-ATPase 3)
- PSMD6 (proteasome 26S subunit, non-ATPase 6)
- PSMD8 (proteasome 26S subunit, non-ATPase 8)
- PSME1 (proteasome activator subunit 1)
- PSME2 (proteasome activator subunit 2)
- PSME3 (proteasome activator subunit 3)
- PSME4 (proteasome activator subunit 4)
- PTCH1 (patched 1)
- RAB11B (RAB11B, member RAS oncogene family)
- RAB32 (RAB32, member RAS oncogene family)
- RAN (RAN, member RAS oncogene family)
- RANBP1 (RAN binding protein 1)
- SERPINA1 (serpin family A member 1)
- SF3A3 (splicing factor 3a subunit 3)
- SFPQ (splicing factor proline and glutamine rich)
- SIGMAR1 (sigma receptor chaperone 1)
- SIRT1 (sirtuin 1)
- SLC11A1 (solute carrier family 11 member 1)
- SMIM1 (small integral membrane protein 1 (Vel blood group))
- SNRPD3 (small nuclear ribonucleoprotein D3 polypeptide)
- SRF (serum response factor)
- SRSF1 (serine and arginine rich splicing factor 1)
- SRSF9 (serine and arginine rich splicing factor 9)
- TAF9 (TATA-box binding protein associated factor 9)
- TLR3 (toll like receptor 3)
- TRIM5 (tripartite motif containing 5)
- U2AF1 (U2 small nuclear RNA auxiliary factor 1)
- YY1 (YY1 transcription factor)

Link: https://www.disgenet.org/browser/0/1/0/C4505456
